Organism: Macaca mulatta
Source: Gene Ontology annotations
Aspect: molecular function
Evidence codes: IEA electronic annotation

Genes annotated directly: enables, IEA (7):
PTPRJ, DACT1, DACT3, CDH26, PLPP3, CCDC85B, PTPRT

GO term: delta-catenin binding
Binding to the delta subunit of the catenin complex.
Identifier: GO:0070097
Parent terms: is a protein binding
